Organism: Aspergillus nidulans FGSC A4
Source: Gene Ontology annotations
Aspect: biological process
Evidence codes: IEA electronic annotation

Genes annotated directly (1):
- ANIA_10338 (putative amino acid transporter): involved in, IEA

GO term: L-glutamate transmembrane import into vacuole
The directed movement of L-glutamate into the vacuole across the vacuolar membrane.
Identifier: GO:0090515
Parent terms: is a L-glutamate transmembrane transport; is a glutamate transmembrane import into vacuole
